Anemia phyllitidis: curated Gene Ontology annotations
Source: UniProt-GOA
Evidence codes: ISS sequence or structural similarity

GTPase activity (molecular function, GO:0003924)
- TUBA2 (Tubulin alpha-2 chain): enables, ISS
- TUBA1 (Tubulin alpha-1 chain): enables, ISS
